brachydactyly type A4
Xenopus laevis, Alliance of Genome Resources disease annotations

A brachydactyly characterized by autosomal dominant inheritance of hypoplastic middle phalanges, brachymesophalangy affecting mainly the 2nd and 5th digits and congenital talipes calcaneovalgus.

Identifier: DOID:0110967
Synonyms: BDA4; brachymesophalangy 2 and 5; brachymesophalangy II and V; temtamy type brachydactyly
Parent terms: is a brachydactyly
Evidence codes: IEA electronic annotation

Associated genes (2):
- hoxd13.L (homeobox D13 L homeolog): implicated via orthology, IEA based on HOXD13 (Hsa)
- hoxd13.S (homeobox D13 S homeolog): implicated via orthology, IEA based on HOXD13 (Hsa)
